# TWIST2 (twist family bHLH transcription factor 2)

Organism: Homo sapiens
Source: TFLink, small-scale evidence

Targets (26):
- AKR1C2 (aldo-keto reductase family 1 member C2): inferred by curator [TRRUST]; PMID 29087512, 19051271
- ATM (ATM serine/threonine kinase): inferred by curator [TRRUST]; PMID 29087512, 19051271
- CD44 (CD44 molecule (IN blood group)): inferred by curator [TRRUST]; PMID 29087512, 17487558
- CDH1 (cadherin 1): inferred by curator [TRRUST]; PMID 29087512, 21796367
- CDH2 (cadherin 2): inferred by curator [TRRUST]; PMID 29087512, 21796367, 19581928
- CTPS1 (CTP synthase 1): inferred by curator [TRRUST]; PMID 29087512, 19051271
- DKK1 (dickkopf Wnt signaling pathway inhibitor 1): inferred by curator [TRRUST]; PMID 18453541, 29087512
- ERBB3 (erb-b2 receptor tyrosine kinase 3): inferred by curator [TRRUST]; PMID 29087512, 19051271
- F2R (coagulation factor II thrombin receptor): inferred by curator [TRRUST]; PMID 29087512, 19051271
- FN1 (fibronectin 1): inferred by curator [TRRUST]; PMID 20646316, 29087512
- FOS (Fos proto-oncogene, AP-1 transcription factor subunit): inferred by curator [TRRUST]; PMID 29087512, 19051271
- FZR1 (fizzy and cell division cycle 20 related 1): inferred by curator [TRRUST]; PMID 29087512, 21796367
- GDF15 (growth differentiation factor 15): inferred by curator [TRRUST]; PMID 29087512, 19051271
- ICAM1 (intercellular adhesion molecule 1): inferred by curator [TRRUST]; PMID 29087512, 17487558
- ILK (integrin linked kinase): inferred by curator [TRRUST]; PMID 29087512, 19051271
- ITGB1 (integrin subunit beta 1): inferred by curator [TRRUST]; PMID 29087512, 17487558
- MMP2 (matrix metallopeptidase 2): inferred by curator [TRRUST]; PMID 20646316, 29087512
- MYB (MYB proto-oncogene, transcription factor): inferred by curator [TRRUST]; PMID 29087512, 19051271
- NF1 (neurofibromin 1): inferred by curator [TRRUST]; PMID 29087512, 19051271
- NR2F1 (nuclear receptor subfamily 2 group F member 1): inferred by curator [TRRUST]; PMID 29087512, 19051271
- PFDN4 (prefoldin subunit 4): inferred by curator [TRRUST]; PMID 29087512, 19051271
- POSTN (periostin): inferred by curator [TRRUST]; PMID 21801849, 29087512
- RAP1A (RAP1A, member of RAS oncogene family): inferred by curator [TRRUST]; PMID 29087512, 19051271
- RBL2 (RB transcriptional corepressor like 2): inferred by curator [TRRUST]; PMID 29087512, 19051271
- RUNX2 (RUNX family transcription factor 2): inferred by curator [TRRUST]; PMID 21931630, 29087512, 12270142
- SRPX (sushi repeat containing protein X-linked): inferred by curator [TRRUST]; PMID 29087512, 19051271
